double outlet right ventricle
Caenorhabditis elegans, Alliance of Genome Resources disease annotations

Incomplete transposition of the great vessels in which both the AORTA and the PULMONARY ARTERY arise from the RIGHT VENTRICLE. The only outlet of the LEFT VENTRICLE is a large ventricular septal defect (VENTRICULAR SEPTAL DEFECTS or VSD). The various subtypes are classified by the location of the septal defect, such as subaortic, subpulmonary, or noncommitted.

Identifier: DOID:6406
Synonyms: dextrotransposition of aorta; Double Outlet Right Ventricle, Noncommitted VSD; Double Outlet Right Ventricle, Subaortic VSD; Double Outlet Right Ventricle, Subpulmonary VSD; double outlet right ventricle with subpulmonary ventricular septal defect; Taussig Bing Anomaly
Parent terms: is a dextro-looped transposition of the great arteries; is a ventricular septal defect
Evidence codes: IEA electronic annotation

Associated genes (5):
- nep-6 (NEPrilysin metallopeptidase family): implicated via orthology, IEA based on Ece1 (Mmu)
- nep-1 (Neprilysin-1): implicated via orthology, IEA based on Ece1 (Mmu)
- lim-7 (LIM/homeobox protein lim-7): implicated via orthology, IEA based on ISL1 (Hsa)
- nep-23 (NEPrilysin metallopeptidase family): implicated via orthology, IEA based on Ece1 (Mmu)
- nep-11 (Neprilysin-11): implicated via orthology, IEA based on Ece1 (Mmu)
